# PMC4471824-mmc4.xlsx-Up-Downregulated Genes-Unnamed 8

Organism: Homo sapiens
Source: Enrichr library Rummagene signatures
Set type: gene sets mined from supplementary tables of open-access papers
Resource: https://rummagene.com/

Labelled up (25):
- CUX2 (cut like homeobox 2)
- SCN7A (sodium voltage-gated channel alpha subunit 7)
- CEMIP (cell migration inducing hyaluronidase 1)
- NTRK2 (neurotrophic receptor tyrosine kinase 2)
- DHRS11 (dehydrogenase/reductase 11)
- LCN2 (lipocalin 2)
- GREM1 (gremlin 1, DAN family BMP antagonist)
- PKIB (cAMP-dependent protein kinase inhibitor beta)
- TTR (transthyretin)
- CKMT2 (creatine kinase, mitochondrial 2)
- CP (ceruloplasmin)
- ITGB8 (integrin subunit beta 8)
- FMO1 (flavin containing dimethylaniline monoxygenase 1)
- PDLIM7 (PDZ and LIM domain 7)
- TMEM100 (transmembrane protein 100)
- SYT1 (synaptotagmin 1)
- CST6 (cystatin E/M)
- CTRB2 (chymotrypsinogen B2)
- SLC10A1 (solute carrier family 10 member 1)
- CYP19A1 (cytochrome P450 family 19 subfamily A member 1)
- EBF1 (EBF transcription factor 1)
- CTRB1 (chymotrypsinogen B1)
- ADAMTS5 (ADAM metallopeptidase with thrombospondin type 1 motif 5)
- PLPPR1 (phospholipid phosphatase related 1)
- EMX2 (empty spiracles homeobox 2)

Study: PMC4471824
